# KCNS3

Organism: Homo sapiens
Source: miEAA, miRTarBase mature

microRNAs (4):
hsa-miR-125b-5p, hsa-miR-215-5p, hsa-miR-192-5p, hsa-miR-124-3p
